Organism: Homo sapiens
Source: Harmonizome dataset CCLE Cell Line Gene Mutation Profiles
Set type: cell line
Association: gene-cell line associations by mutation of gene in cell line
Measurement: gene mutation by hybrid capture sequencing

Genes (65):
- AAK1 (AP2 associated kinase 1)
- ADAM28 (ADAM metallopeptidase domain 28)
- ADGRG4 (adhesion G protein-coupled receptor G4)
- AIFM3 (AIF family member 3)
- ATR (ATR checkpoint kinase)
- BAX (BCL2 associated X, apoptosis regulator)
- BCKDK (branched chain keto acid dehydrogenase kinase)
- BTG1 (BTG anti-proliferation factor 1)
- CACNB2 (calcium voltage-gated channel auxiliary subunit beta 2)
- CDK11B (cyclin dependent kinase 11B)
- CEP43 (centrosomal protein 43)
- CHD1 (chromodomain helicase DNA binding protein 1)
- CLTCL1 (clathrin heavy chain like 1)
- CNTN6 (contactin 6)
- CSMD3 (CUB and Sushi multiple domains 3)
- CSPP1 (centrosome and spindle pole associated protein 1)
- CTBP2 (C-terminal binding protein 2)
- CXCL12 (C-X-C motif chemokine ligand 12)
- DACH1 (dachshund family transcription factor 1)
- EIF4E (eukaryotic translation initiation factor 4E)
- EPHA6 (EPH receptor A6)
- EXT2 (exostosin glycosyltransferase 2)
- FBXW7 (F-box and WD repeat domain containing 7)
- FGFR2 (fibroblast growth factor receptor 2)
- FGFR3 (fibroblast growth factor receptor 3)
- GRIA3 (glutamate ionotropic receptor AMPA type subunit 3)
- GUCY2C (guanylate cyclase 2C)
- HIF1A (hypoxia inducible factor 1 subunit alpha)
- HNF1A (HNF1 homeobox A)
- HNRNPH1 (heterogeneous nuclear ribonucleoprotein H1)
- IL1RN (interleukin 1 receptor antagonist)
- ILK (integrin linked kinase)
- ITGB4 (integrin subunit beta 4)
- ITPR1 (inositol 1,4,5-trisphosphate receptor type 1)
- ITPR2 (inositol 1,4,5-trisphosphate receptor type 2)
- KDR (kinase insert domain receptor)
- KLK7 (kallikrein related peptidase 7)
- MALT1 (MALT1 paracaspase)
- MAML3 (mastermind like transcriptional coactivator 3)
- MAP3K1 (mitogen-activated protein kinase kinase kinase 1)
- MAP3K14 (mitogen-activated protein kinase kinase kinase 14)
- NCAM1 (neural cell adhesion molecule 1)
- NEK4 (NIMA related kinase 4)
- NFIA (nuclear factor I A)
- NPR1 (natriuretic peptide receptor 1)
- NR1H2 (nuclear receptor subfamily 1 group H member 2)
- NUAK2 (NUAK family kinase 2)
- PAX5 (paired box 5)
- PAXIP1 (PAX interacting protein 1)
- PGR (progesterone receptor)
- PIK3C2G (phosphatidylinositol-4-phosphate 3-kinase catalytic subunit type 2 gamma)
- PKHD1 (PKHD1 ciliary IPT domain containing fibrocystin/polyductin)
- PRKCA (protein kinase C alpha)
- PRKDC (protein kinase, DNA-activated, catalytic subunit)
- RBPJ (recombination signal binding protein for immunoglobulin kappa J region)
- RECQL4 (RecQ like helicase 4)
- RPS6KA5 (ribosomal protein S6 kinase A5)
- RPS6KL1 (ribosomal protein S6 kinase like 1)
- SLC6A8 (solute carrier family 6 member 8)
- SP110 (SP110 nuclear body protein)
- STAT1 (signal transducer and activator of transcription 1)
- STK31 (serine/threonine kinase 31)
- TGS1 (trimethylguanosine synthase 1)
- TTN (titin)
- VEGFC (vascular endothelial growth factor C)

Gene set: MSTO211H
Human mesothelioma cell line; established from the pleural effusion of a 62-year-old Caucasian man with mesothelioma (malignant biphasic) who did not have any prior therapy. (BRENDA Tissue and Enzyme Source Ontology, BTO_0002425)
